Organism: Caenorhabditis briggsae
Source: WormBase anatomy annotations

Genes expressed here (2):
- CBG05942 (Protein CBG05942): WBPaper00042060
- Cbr-abce-1 (Protein CBR-ABCE-1): WBPaper00028961

Further genes annotated to more specific terms (17):
- CBG00078 (Protein CBG00078)
- CBG02702 (Protein CBG02702)
- Cbr-catp-1 (Protein CBR-CATP-1)
- Cbr-cft-1 (Protein CBR-CFT-1)
- Cbr-csr-1 (Protein CBR-CSR-1)
- Cbr-gcy-18 (Protein CBR-GCY-18)
- Cbr-gcy-8 (Protein CBR-GCY-8)
- Cbr-gld-1 (Protein CBR-GLD-1)
- Cbr-glp-1 (Protein CBR-GLP-1)
- Cbr-hda-1 (Protein CBR-HDA-1)
- Cbr-lin-3 (Protein CBR-LIN-3)
- Cbr-lin-59 (Protein CBR-LIN-59)
- Cbr-pgp-13 (Protein CBR-PGP-13)
- Cbr-pgp-3 (Protein CBR-PGP-3)
- Cbr-pop-1 (Protein CBR-POP-1)
- Cbr-skn-1 (Protein CBR-SKN-1)
- Cbr-unc-47 (Protein CBR-UNC-47)

Structure: Cell
a cellular object that consists of subcellular components, expresses genes or functions.
Identifier: WBbt:0004017
Parent terms: is a C. elegans Cell and Anatomy
Child terms with annotated genes: epithelial cell (3); muscle cell (1); neuron (6); E lineage cell (1); pharyngeal cell (1); germ line (5); intestinal cell (1); excretory cell (3); blast cell (1); embryonic cell (4); post-embryonic cell (1); hermaphrodite somatic gonadal cell (3); syncytium (2); somatic cell (1)
